Organism: Saccharomyces cerevisiae
Source: YeastEnrichr library GO Biological Process 2018
Set type: genes annotated to a Gene Ontology biological process

Genes (27):
- MEH1 (Meh1p)
- VMA5 (H(+)-transporting V1 sector ATPase subunit C)
- RAV2 (Rav2p)
- VMA22 (Vma22p)
- VMA4 (H(+)-transporting V1 sector ATPase subunit E)
- STV1 (H(+)-transporting V0 sector ATPase subunit a)
- VMA6 (H(+)-transporting V0 sector ATPase subunit d)
- VPS45 (Vps45p)
- VMA3 (H(+)-transporting V0 sector ATPase subunit c)
- RRG1 (Rrg1p)
- VMA11 (H(+)-transporting V0 sector ATPase subunit c')
- RAV1 (Rav1p)
- VMA10 (H(+)-transporting V1 sector ATPase subunit G)
- VPH2 (Vph2p)
- VMA7 (H(+)-transporting V1 sector ATPase subunit F)
- VPH1 (H(+)-transporting V0 sector ATPase subunit a)
- VPS3 (CORVET complex subunit VPS3)
- VMA13 (H(+)-transporting V1 sector ATPase subunit H)
- NHX1 (bifunctional K:H/Na:H antiporter NHX1)
- DBF2 (serine/threonine-protein kinase DBF2)
- PFK2 (6-phosphofructokinase subunit beta)
- VMA2 (H(+)-transporting V1 sector ATPase subunit B)
- VMA8 (H(+)-transporting V1 sector ATPase subunit D)
- SKP1 (SCF ubiquitin ligase subunit SKP1)
- VMA9 (H(+)-transporting V0 sector ATPase subunit e)
- VMA16 (H(+)-transporting V0 sector ATPase subunit c'')
- VMA1 (H(+)-transporting V1 sector ATPase subunit A)

Gene set: intracellular pH reduction (GO:0051452)
